# immunodeficiency 133

Organism: Rattus norvegicus
Source: Rat Genome Database disease ontology annotations
Evidence codes: ISO sequence orthology

A primary immunodeficiency disease that is characterized immunodeficiency manifest as combined immunodeficiency (CID) or common variable immunodeficiency (CVID) and features of ectodermal dysplasia, notably dysmorphic conical incisors and sparse hair, and that has material basis in heterozygous mutation in the ITPR3 gene on chromosome 6p21.

Genes annotated directly (1):
- Itpr3 (inositol 1,4,5-trisphosphate receptor, type 3): ISO from OMIM; ISO from ClinVar PMID:25741868

Identifier: DOID:0061096
Synonyms: IMD133; Immunodeficiency 133 with autoimmunity and autoinflammation; immunodeficiency 133 with ectodermal dysplasia with or without peripheral neuropathy
Parent terms: is a autosomal dominant disease; is a primary immunodeficiency disease
